Organism: Drosophila melanogaster
Source: Alliance of Genome Resources curated wild-type expression

Genes expressed here (5):
- Gr28b (Gustatory receptor 28b): (adult stage, in situ reporter) PMID:33116314
- aus (argus): (adult stage, in situ reporter) PMID:34085929
- Dsk (Drosulfakinin): (adult stage, immunohistochemistry) PMID:22969751; (adult stage, in situ reporter) PMID:22969751
- PICK1 (Protein interacting with C kinase 1): (adult stage, immunohistochemistry) PMID:23630454
- Ilp2 (Insulin-like peptide 2): (adult stage, immunohistochemistry) PMID:23630454

Further genes annotated to more specific terms (80):
- 5-HT1A (5-hydroxytryptamine (serotonin) receptor 1A)
- Acat2 (Acetyl-CoA acetyltransferase 2)
- amon (amontillado)
- Arf6 (ADP ribosylation factor 6)
- AstC-R2 (Allatostatin C receptor 2)
- ATP7 (ATP7)
- bero (belly roll)
- Bx (Beadex)
- CCHa2-R (CCHamide-2 receptor)
- CenB1A (Centaurin beta 1A)
- CG13204 (uncharacterized protein)
- CG9184 (uncharacterized protein)
- CNMaR (CNMamide Receptor)
- Dh44 (Diuretic hormone 44)
- dome (domeless)
- E2f1 (E2F transcription factor 1)
- Eip75B (Ecdysone-induced protein 75B)
- ey (eyeless)
- Fas2 (Fasciclin 2)
- FMRFa (FMRFamide)
- fru (fruitless)
- GABA-B-R2 (metabotropic GABA-B receptor subtype 2)
- Gad1 (Glutamic acid decarboxylase 1)
- HisCl1 (Histamine-gated chloride channel subunit 1)
- Ilp1 (Insulin-like peptide 1)
- Ilp3 (Insulin-like peptide 3)
- Ilp5 (Insulin-like peptide 5)
- l(2)02321 (lethal (2) 02321)
- l(2)Mai179
- Lgr3 (Leucine-rich repeat-containing G protein-coupled receptor 3)
- Lk6 (Lk6 kinase)
- Lkr (Leucokinin receptor)
- lncRNA:CR43857 (long non-coding RNA:CR43857)
- lola (longitudinals lacking)
- Mob2 (Mob2)
- Mpc1 (Mitochondrial pyruvate carrier)
- mrt (martik)
- Ms (Myosuppressin)
- Nak (Numb-associated kinase)
- nmo (nemo)
- pav (pavarotti)
- Rab1 (Rab1)
- Rab10 (Rab10)
- Rab11 (Rab11)
- Rab14 (Rab14)
- Rab18 (Rab18)
- Rab19 (Rab19)
- Rab2 (Rab2)
- Rab23 (Rab23)
- Rab26 (Rab26)
- Rab3 (Rab3)
- Rab30 (Rab30)
- Rab32 (Rab32)
- Rab35 (Rab35)
- Rab39 (Rab39)
- Rab4 (Rab4)
- Rab5 (Rab5)
- Rab6 (Rab6)
- Rab7 (Rab7)
- Rab8 (Rab8)
- Rab9 (Rab9)
- RabX1 (RabX1)
- RabX4 (RabX4)
- RabX6 (RabX6)
- Rdl (Resistant to dieldrin)
- SIFa (SIFamide)
- Sik2 (Salt-inducible kinase 2)
- Slob (Slowpoke binding protein)
- sNPF-R (short neuropeptide F receptor)
- spri (sprint)
- sug (sugarbabe)
- Sur (Sulfonylurea receptor)
- svr (silver)
- tank (tank)
- Tbh (Tyramine beta hydroxylase)
- TkR86C (Tachykinin-like receptor at 86C)
- Trpgamma (Transient receptor potential cation channel gamma)
- VGAT (Vesicular GABA Transporter)
- VGlut (Vesicular glutamate transporter)
- Vsx1 (Visual system homeobox 1)

Structure: neurosecretory cell of pars intercerebralis
Any neurosecretory neuron (FBbt:00005130) that has its soma located in some pars intercerebralis (FBbt:00005802).
Identifier: FBbt:00047185
Synonyms: m-NSC; medial neurosecretory cell; median neurosecretory cell; MNC; mNSC; PI
Parent terms: is a neurosecretory cell of brain
Child terms with annotated genes: insulin secreting cell of pars intercerebralis (75); Dh44 neuron of pars intercerebralis (8); SIFamide cell of pars intercerebralis (1); adult neurosecretory cell of pars intercerebralis (56); larval neurosecretory cell of pars intercerebralis (32)
